tuberous sclerosis 1
Homo sapiens, Rat Genome Database disease ontology annotations

A tuberous sclerosis that is characterized by hamartomas in multiple organ systems and has material basis in heterozygous mutation in the TSC1 gene on chromosome 9q34.

Identifier: DOID:0080324
Synonyms: TSC1
Parent terms: is a tuberous sclerosis
Evidence codes: EXP inferred from experiment; IAGP association of genotype and phenotype; IMP mutant phenotype

Genes annotated directly (3):
- PI4KA (phosphatidylinositol 4-kinase alpha): IAGP from ClinVar PMID:25741868
- TSC2 (TSC complex subunit 2): IAGP from ClinVar PMID:25741868
- TSC1 (TSC complex subunit 1): EXP from CTD; IAGP from ClinVar; IAGP from OMIM; 34 more | treatment, IMP PMID:26019056
